MP_INCREASED_AGGRESSION_TOWARDS_MALE_MICE
Mus musculus, MSigDB 2026.2.Mm, Mammalian Phenotype Ontology

when compared to controls, subjects exhibit greater than the normal level of domineering, assaultive posture and/or hostile physical action toward male mice

Exact source: MP:0001354

Members (19):
Tomt, Hnmt, Zeb1, Gprasp2, Gcnt4, Il6, Bdnf, Clic5, Tph2, Adora2a, Grn, Zmym2, Nos1, Comt, Esr2, Ptger1, Crtc1, Htr1b, Maoa
